Fanconi renotubular syndrome 4
Homo sapiens, Rat Genome Database disease ontology annotations

A Fanconi syndrome that has material basis in heterozygous mutation in the HNF4A gene on chromosome 20q13.

Identifier: DOID:0080760
Synonyms: Fanconi Renotubular Syndrome 4 with Maturity-Onset Diabetes of the Young; FRTS4; FRTS4 with MOD; FRTS4 with MODY
Parent terms: is a maturity-onset diabetes of the young; is a autosomal dominant disease; is a Fanconi syndrome
Evidence codes: IAGP association of genotype and phenotype

Genes annotated directly (2):
- SCNN1B (sodium channel epithelial 1 subunit beta): IAGP from ClinVar PMID:25741868
- HNF4A (hepatocyte nuclear factor 4 alpha): IAGP from ClinVar; IAGP from OMIM; IAGP from ClinVar PMID:10389854; 7 more
